# GOMF_MHC_CLASS_I_PROTEIN_COMPLEX_BINDING

Organism: Mus musculus
Source: MSigDB 2026.2.Mm, GO molecular function

MHC class I protein complex binding

Members (8):
- Klrc1 (killer cell lectin-like receptor subfamily C, member 1)
- Klrc3 (killer cell lectin-like receptor subfamily C, member 3)
- Cd8a (CD8 subunit alpha)
- Klrd1 (killer cell lectin-like receptor, subfamily D, member 1)
- Cd160 (CD160 antigen)
- Klrc2 (killer cell lectin-like receptor subfamily C, member 2)
- Tapbpl (TAP binding protein-like)
- Tapbp (TAP binding protein)

Exact source: GO:0023024
